MP:0002108 abnormal muscle morphology
Mus musculus, Enrichr library MGI Mammalian Phenotype 2017

Set type: genes associated with a phenotype

Genes (41):
- Col6a1 (collagen, type VI, alpha 1)
- Synm (synemin, intermediate filament protein)
- Ep300 (E1A binding protein p300)
- Araf (Araf proto-oncogene, serine/threonine kinase)
- Myf6 (myogenic factor 6)
- Lep (leptin)
- Ngfr (nerve growth factor receptor (TNFR superfamily, member 16))
- Capn3 (calpain 3)
- Dnm3os (dynamin 3, opposite strand)
- Tpm3 (tropomyosin 3, gamma)
- Scn4a (sodium channel, voltage-gated, type IV, alpha)
- Mstn (myostatin)
- Kat6b (K(lysine) acetyltransferase 6B)
- Ocln (occludin)
- Large1 (LARGE xylosyl- and glucuronyltransferase 1)
- Ntf3 (neurotrophin 3)
- Alx4 (aristaless-like homeobox 4)
- Kdm3a (lysine (K)-specific demethylase 3A)
- Sun1 (Sad1 and UNC84 domain containing 1)
- Igf1 (insulin-like growth factor 1)
- Dmd (dystrophin, muscular dystrophy)
- Edn1 (endothelin 1)
- Cacna1s (calcium channel, voltage-dependent, L type, alpha 1S subunit)
- Hoxa3 (homeobox A3)
- Chat (choline O-acetyltransferase)
- Myf5 (myogenic factor 5)
- Nog (noggin)
- Eef1a2 (eukaryotic translation elongation factor 1 alpha 2)
- Eif4h (eukaryotic translation initiation factor 4H)
- Myod1 (myogenic differentiation 1)
- Hip1 (huntingtin interacting protein 1)
- Foxn1 (forkhead box N1)
- Dll1 (delta like canonical Notch ligand 1)
- Sgcb (sarcoglycan, beta (dystrophin-associated glycoprotein))
- Col15a1 (collagen, type XV, alpha 1)
- Hspg2 (perlecan (heparan sulfate proteoglycan 2))
- Stag1 (STAG1 cohesin complex component)
- Igf1r (insulin-like growth factor I receptor)
- Alpl (alkaline phosphatase, liver/bone/kidney)
- Cox6a1 (cytochrome c oxidase subunit 6A1)
- Nf1 (neurofibromin 1)
